Organism: Rattus norvegicus
Source: Gene Ontology annotations
Aspect: biological process
Evidence codes: IEA electronic annotation; IMP mutant phenotype

Genes annotated directly (3):
- Slc6a20a (solute carrier family 6 member 20a): involved in, IMP (has target start location external side of apical plasma membrane; has target end location cytoplasmic side of apical plasma membrane; occurs in cortex of kidney; occurs in brush border membrane) PMID:26028423
- Slc22a15 (solute carrier family 22, member 15): involved in, IEA
- Slc6a20b (solute carrier family 6 member 20b): involved in, IMP (has target start location external side of apical plasma membrane; has target end location cytoplasmic side of apical plasma membrane; occurs in cortex of kidney; occurs in brush border membrane) PMID:26028423

Further genes annotated to more specific terms (12):
Slc22a4, Slc22a16, Slc38a2, Slc22a1, Slc6a14, Pdzk1, Slc7a6, Slc22a5, Slc25a20, Slc22a21, Slc16a9, Slc6a12

GO term: amino-acid betaine transport
The directed movement of betaine, the N-trimethyl derivative of an amino acid, into, out of or within a cell, or between cells, by means of some agent such as a transporter or pore.
Identifier: GO:0015838
Synonyms: betaine transport
Parent terms: is a quaternary ammonium group transport; is a modified amino acid transport
Child terms with annotated genes: carnitine transport (9); glycine betaine transport (3)
